Disease: hereditary spherocytosis type 3
Species: Caenorhabditis elegans
Database: Alliance of Genome Resources disease annotations
Description: A hereditary spherocytosis that has material basis in an autosomal dominant mutation of the SPTA1 gene on chromosome 1q23.1.
Identifier: DOID:0110918
Synonyms: hereditary spherocytosis 3; HS3; SPH3; spherocytosis type 3; spherocytosis type 3, autosomal recessive
Parent terms: is a autosomal recessive disease; is a hereditary spherocytosis
Evidence codes: IEA electronic annotation

Associated genes (1):
- spc-1 (Spectrin alpha chain): implicated via orthology, IEA based on SPTA1 (Hsa), Spta1 (Mmu)
